protein complex involved in cell-cell adhesion (GO:0098635)
Mus musculus, miEAA, GO Annotations indirect mature

microRNAs (11):
mmu-miR-129-5p, mmu-miR-136-5p, mmu-miR-297a-5p, mmu-miR-297b-5p, mmu-miR-297c-5p, mmu-miR-30e-5p, mmu-miR-340-5p, mmu-miR-466l-3p, mmu-miR-592-5p, mmu-miR-669n, mmu-miR-758-3p
